microRNA set: GAAUUGC
Species: Homo sapiens
Database: miEAA, miRBase Seed family mature

microRNAs (1):
hsa-miR-219b-3p
